Phenotype: Congenital thrombocytopenia
Species: Homo sapiens
Database: Human Phenotype Ontology gene annotations
Description: Thrombocytopenia with congenital onset.
Identifier: HP:0001905
Synonyms: thrombocytopenia, congenital
Parent terms: is a Thrombocytopenia

Genes with this phenotype in their diseases (7):
- AK2 (adenylate kinase 2): reticular dysgenesis (OMIM:267500, 5/5)
- GATA1 (GATA binding protein 1): thrombocytopenia, X-linked, with or without dyserythropoietic anemia (OMIM:300367)
- HOXA11 (homeobox A11): radioulnar synostosis with amegakaryocytic thrombocytopenia 1 (OMIM:605432)
- MECOM (MDS1 and EVI1 complex locus): radioulnar synostosis with amegakaryocytic thrombocytopenia 2 (OMIM:616738, 2/3)
- MYH9 (myosin heavy chain 9): MYH9-related syndromic thrombocytopenia (ORPHA:182050, very frequent)
- STAT2 (signal transducer and activator of transcription 2): pseudo-TORCH syndrome 3 (OMIM:618886, 1/2)
- WAS (WASP actin nucleation promoting factor): thrombocytopenia 1 (OMIM:313900, 3/3)
